Organism: Canis lupus familiaris
Source: Gene Ontology annotations
Aspect: biological process
Evidence codes: IEA electronic annotation

Genes annotated directly (2):
- CLDN3 (claudin 3): involved in, IEA
- CLDN1 (claudin 1): involved in, IEA

Further genes annotated to more specific terms (41):
- A0A8I3PBL6
- A0A8I3PXP0
- AFDN (afadin, adherens junction formation factor)
- APPL1 (adaptor protein, phosphotyrosine interacting with PH domain and leucine zipper 1)
- BSN (bassoon presynaptic cytomatrix protein)
- C1QL2 (complement C1q like 2)
- C1QL3 (complement C1q like 3)
- C1QL4 (complement C1q like 4)
- C1QTNF3 (C1q and TNF related 3)
- CADM1 (cell adhesion molecule 1)
- CAMSAP3 (calmodulin regulated spectrin associated protein family member 3)
- CBLN1 (cerebellin 1 precursor)
- CBLN2 (cerebellin 2 precursor)
- CBLN3 (cerebellin 3 precursor)
- CD177 (CD177 molecule)
- CSF1R (colony stimulating factor 1 receptor)
- CSMD2 (CUB and Sushi multiple domains 2)
- DLG1 (discs large MAGUK scaffold protein 1)
- DLG3 (discs large MAGUK scaffold protein 3)
- DSP (desmoplakin)
- ERC1 (ELKS/RAB6-interacting/CAST family member 1)
- ERC2 (ELKS/RAB6-interacting/CAST family member 2)
- F2R (coagulation factor II thrombin receptor)
- F2RL1 (F2R like trypsin receptor 1)
- FERMT2 (FERM domain containing kindlin 2)
- INAVA (innate immunity activator)
- MTSS1 (MTSS I-BAR domain containing 1)
- PCLO (piccolo presynaptic cytomatrix protein)
- PKP1 (plakophilin 1)
- PLEKHA7 (pleckstrin homology domain containing A7)
- PLXNA4 (plexin A4)
- PRICKLE1 (prickle planar cell polarity protein 1)
- RAPSN (receptor associated protein of the synapse)
- RIMS1 (regulating synaptic membrane exocytosis 1)
- RIMS2 (regulating synaptic membrane exocytosis 2)
- SHANK1 (SH3 and multiple ankyrin repeat domains 1)
- SHANK3 (SH3 and multiple ankyrin repeat domains 3)
- SORT1 (sortilin 1)
- SYNGAP1 (synaptic Ras GTPase activating protein 1)
- TANC2 (tetratricopeptide repeat, ankyrin repeat and coiled-coil containing 2)
- WHRN (whirlin)

GO term: cell junction maintenance
The organization process that preserves a cell junction in a stable functional or structural state. A cell junction is a specialized region of connection between two cells or between a cell and the extracellular matrix.
Identifier: GO:0034331
Parent terms: is a cell junction organization; is a cellular component maintenance
Child terms with annotated genes: cell-cell junction maintenance (15); maintenance of synapse structure (27)
